# methylprednisolone

Organism: Homo sapiens
Source: DSigDB
Evidence: approved drug, PubChem bioassay activity

Targets (5):
- CFTR (CF transmembrane conductance regulator)
- AR (androgen receptor): Ratio Potency (uM) 0.0194938 uM; Potency 0.0323 uM; Potency 0.0386 uM; Ratio Potency (uM) 0.0473888 uM
- NR3C1 (nuclear receptor subfamily 3 group C member 1): IC50 0.011 uM; Ratio Potency (uM) 0.0210489 uM; Potency 0.0309 uM; Ratio Potency (uM) 0.0376422 uM
- ABCB1 (ATP binding cassette subfamily B member 1)
- NFE2L2 (NFE2 like bZIP transcription factor 2): Potency 0.0259 uM; Potency 0.0326 uM
